RPS3A (Homo sapiens): relations recorded in MSigDB transcription factor motif sets

RPS3A has its expression controlled by ELK1; HNF4A; SP1.